MICOS complex
Homo sapiens, Gene Ontology annotations

Mitochondrial inner membrane complex involved in maintenance of crista junctions, inner membrane architecture, and formation of contact sites to the outer membrane. In Saccharomyces cerevisiae the complex has six subunits: MIC10, MIC12, MIC19, MIC26, MIC27, and MIC60.

Identifier: GO:0061617
Synonyms: Fcj1 complex; MINOS complex; mitochondrial contact site and cristae organizing system; MitOS complex
Parent terms: is a inner mitochondrial membrane protein complex
Aspect: cellular component
Evidence codes: HDA high-throughput direct assay; IBA biological aspect of ancestor; IDA direct assay; IEA electronic annotation; IMP mutant phenotype; NAS non-traceable author statement

Genes annotated directly (8):
- CHCHD6 (coiled-coil-helix-coiled-coil-helix domain containing 6): part of, IDA PMID:25781180; IDA PMID:25997101; NAS PMID:25997101; HDA PMID:26477565; 1 more
- CHCHD3 (coiled-coil-helix-coiled-coil-helix domain containing 3): part of, IDA PMID:25781180; IDA PMID:25997101; NAS PMID:25997101; HDA PMID:26477565; 2 more
- MICOS10 (mitochondrial contact site and cristae organizing system subunit 10): part of, NAS PMID:25997101; HDA PMID:26477565; IEA
- APOOL (apolipoprotein O like): part of, IDA PMID:25781180; IDA PMID:25997101; NAS PMID:25997101; HDA PMID:26477565; 2 more
- IMMT (inner membrane mitochondrial protein): part of, IDA PMID:25781180; IDA PMID:25997101; NAS PMID:25997101; HDA PMID:26477565; 2 more
- CHCHD10 (coiled-coil-helix-coiled-coil-helix domain containing 10): part of, IDA PMID:26666268
- MICOS13 (mitochondrial contact site and cristae organizing system subunit 13): part of, IDA PMID:25997101; NAS PMID:25997101; HDA PMID:26477565; IBA
- APOO (apolipoprotein O): part of, IDA PMID:25764979; IDA PMID:25781180; IDA PMID:25997101; NAS PMID:25997101; 3 more
